Organism: Homo sapiens
Source: Harmonizome
Chemical ligand-receptor interactions curated by experts

ESR1, ESR2, GPER1 (tamoxifen; A stilbenoid that has formula C26H29NO. (Chemical Entities of Biological Interest Ontology, CHEBI_41774))
RARA (tamibarotene; A tetralin that has formula C22H25NO3. (Chemical Entities of Biological Interest Ontology, CHEBI_32181))
GHRHR (MZ-5-78)
LTB4R2 (12S-HETE; A HETE having a (12S)-hydroxy group and (5Z)-, (8Z)-, (10E)- and (14Z)-double bonds. (Chemical Entities of Biological Interest Ontology, CHEBI_34146))
NR1I2 (trabectedin; A tetrahydroisoquinoline alkaloid obtained from a Caribbean tunicate Ecteinascidia turbinata. Used for the treatment of soft tissue sarcoma and relapsed ovarian cancer. (Chemical Entities of Biological Interest Ontology, CHEBI_84050))
P2RY12 (compound 20o [PMID:22984835])
MTOR (temsirolimus)
ADRA1A, GABRA1, GABRA2, GABRA3, GABRA5, TRHR (diazepam; A 1,4-benzodiazepinone that is 1,3-dihydro-2H-1,4-benzodiazepin-2-one substituted by a chloro group at position 7, a methyl group at position 1 and a phenyl group at position 5. (Chemical Entities of Biological Interest Ontology, CHEBI_49575))
ADORA2A (APNEA; Lack of breathing with no movement of the respiratory muscles and no exchange of air in the lungs. This term refers to a disposition to have recurrent episodes of apnea rather than to a single event. (Human Phenotype Ontology, HP_0002104))
GRIA1, GRIA2, GRIA3, GRIA4, SLC12A3 (cyclothiazide)
PTAFR (PCA 4248)
ADORA1, ADORA2A, ADORA3 (MRS1042)
NR1I2 (phenobarbital; A member of the class of barbiturates, the structure of which is that of barbituric acid substituted at C-5 by ethyl and phenyl groups. (Chemical Entities of Biological Interest Ontology, CHEBI_8069))
HCRTR1, HCRTR2 (MK-6096)
ADRA1A, ADRA1B, ADRA1D (terazosin; A piperazine that has formula C19H25N5O4. (Chemical Entities of Biological Interest Ontology, CHEBI_9445))
GRIN2A, GRIN2B, GRIN2C, GRIN2D (ketamine; A member of the class of cyclohexanones in which one of the hydrogens at position 2 is substituted by a 2-chlorophenyl group, while the other is substituted by a methylamino group. (Chemical Entities of Biological Interest Ontology, CHEBI_6121))
GRPR (Ac-GRP-(20-26)-methylester)
TNF (adalimumab)
ITGA4 (natalizumab)
GABRA1, GABRA2, GABRA3, GABRA5 (alprazolam; A member of the class of triazolobenzodiazepines that is 4H-[1,2,4]triazolo[4,3-a][1,4]benzodiazepine carrying methyl, phenyl and chloro substituents at positions 1, 6 and 8 respectively. Alprazolam is only found in individuals that have taken this drug. (Chemical Entities of Biological Interest Ontology, CHEBI_2611))
TRPM8 (cooling agent 10)
CA12, PTGS2 (valdecoxib)
FFAR1 (palmitic acid; A straight-chain, sixteen-carbon, saturated long-chain fatty acid. (Chemical Entities of Biological Interest Ontology, CHEBI_15756))
TRPM8 (frescolat ML)
TRPA1 (methylglyoxal; A 2-oxo aldehyde derived from propanal. (Chemical Entities of Biological Interest Ontology, CHEBI_17158))
FPR1, FPR2 (fMet-Ile-Val-Thr-Leu-Phe)
MTOR (everolimus)
RXRA (PA451)
PTAFR (SCH 37370)
GRIK1, GRIK2, GRIK3, GRIK4, GRIK5 (kainate)

Collection: Guide to Pharmacology Chemical Ligands of Receptors
